Disease: Seckel syndrome 10
Species: Xenopus tropicalis
Database: Alliance of Genome Resources disease annotations
Description: A Seckel syndrome that has material basis in compound heterozygous mutation in the NSMCE2 gene on chromosome 8q24.
Identifier: DOID:0070008
Synonyms: NSMCE2-RELATED CONDITION; SCKL10
Parent terms: is a Seckel syndrome
Evidence codes: IEA electronic annotation

Associated genes (1):
- nsmce2 (NSE2 (MMS21) homolog, SMC5-SMC6 complex SUMO ligase): implicated via orthology, IEA based on NSMCE2 (Hsa)
